Disease: multiple mitochondrial dysfunctions syndrome 9B
Species: Saccharomyces cerevisiae S288C
Database: Alliance of Genome Resources disease annotations
Description: A multiple mitochondrial dysfunctions syndrome characterized by optic atrophy and/or auditory neuropathy variably associated with developmental delay or regression, global hypotonia, pyramidal and cerebellar signs, and seizures that has material basis in homozygous or compound heterozygous mutation in the FDXR gene on chromosome 17q25.
Identifier: DOID:0070736
Synonyms: FDXR-RELATED OPTIC ATROPHY MITOCHONDRIAL DYSFUNCTION SYNDROME; MMDS9B
Parent terms: is a autosomal recessive disease; is a multiple mitochondrial dysfunctions syndrome
Evidence codes: IEA electronic annotation

Associated genes (1):
- ARH1 (NADPH-adrenodoxin reductase): implicated via orthology, IEA based on FDXR (Hsa)
